Organism: Mus musculus
Source: Gene Ontology annotations
Aspect: biological process
Evidence codes: IDA direct assay; IEA electronic annotation; ISO sequence orthology

Genes annotated directly (5):
- Abat (4-aminobutyrate aminotransferase): involved in, ISO; IEA
- Casp6 (caspase 6): involved in, ISO
- Cybrd1 (cytochrome b reductase 1): acts upstream of or within, IDA PMID:11230685
- Hamp (hepcidin antimicrobial peptide): involved in, ISO
- Hamp2 (hepcidin antimicrobial peptide 2): involved in, ISO

Genes annotated directly: involved in, IEA (10):
Cpox, Slc11a2, Slc6a3, Drd2, Ccnd1, Alad, Mdm2, Tfrc, Bmp6, Hif1a

Genes annotated directly: involved in, IEA; ISO (4):
Fxn, Hfe, Bcl2, Tfr2

Further genes annotated to more specific terms (14):
- Slc25a39 (solute carrier family 25, member 39)
- Snca (synuclein, alpha)
- Lcn2 (lipocalin 2)
- Ccnb1 (cyclin B1)
- Aco1 (aconitase 1)
- Trf (transferrin)
- Becn1 (beclin 1, autophagy related)
- Ireb2
- Lct (lactase)
- Tfap2a (transcription factor AP-2, alpha)
- Atg5 (autophagy related 5)
- Cyp1a1 (cytochrome P450, family 1, subfamily a, polypeptide 1)
- B2m (beta-2 microglobulin)
- Pdx1 (pancreatic and duodenal homeobox 1)

GO term: response to iron ion
Any process that results in a change in state or activity of a cell or an organism (in terms of movement, secretion, enzyme production, gene expression, etc.) as a result of an iron ion stimulus.
Identifier: GO:0010039
Synonyms: response to iron
Parent terms: is a response to metal ion
Child terms with annotated genes: response to iron(II) ion (7); response to iron(III) ion (4); cellular response to iron ion (10)
